GO term: pyrroline-5-carboxylate reductase activity
Species: Homo sapiens
Database: Gene Ontology annotations
Description: Catalysis of the reaction: L-proline + NADP+ = 1-pyrroline-5-carboxylate + NADPH + H+.
Identifier: GO:0004735
Parent terms: is a oxidoreductase activity, acting on the CH-NH group of donors, NAD or NADP as acceptor
Aspect: molecular function
Evidence codes: EXP inferred from experiment; IBA biological aspect of ancestor; IDA direct assay; IEA electronic annotation; TAS traceable author statement

Genes annotated directly (4):
- PYCR2 (pyrroline-5-carboxylate reductase 2): enables, IDA PMID:23024808; EXP PMID:2722838; EXP PMID:6894153; IEA; 1 more
- PYCR3 (pyrroline-5-carboxylate reductase 3): enables, IDA PMID:23024808; IDA PMID:36414121; IEA; IBA
- NOXRED1 (NADP dependent oxidoreductase domain containing 1): enables, IBA
- PYCR1 (pyrroline-5-carboxylate reductase 1): enables, IDA PMID:16730026; TAS PMID:1730675; IDA PMID:23024808; IDA (part of regulation of mitochondrial membrane potential; part of negative regulation of oxidative stress-induced neuron intrinsic apoptotic signaling pathway) PMID:23743200; 3 more
